Organism: Homo sapiens
Source: Harmonizome dataset GeneSigDB Published Gene Signatures
Set type: PubMedID
Association: gene-PubMedID associations by PubMedID of publication reporting gene signature
Measurement: association by data aggregation

Genes (103):
ZNF177 NDUFB4 SEC22C VSNL1 CABP2 TFF2 MSRA SMO PTGER4 SLC33A1 PLG USP47 LZTS1 HBG1 EIF3A LAMA5 PPP1R2 KCNMB1 SIX4 H2BC8 MED17 TIMM13 HOOK1 PPAT CDCA8
EBNA1BP2 DSCAM GMEB1 KCNJ6 RBMY1A1 BMP1 CD36 RHOB RBP1 ARSF TCERG1 ADARB1 RELB CCR8 MLN PDLIM5 PSEN2 RAB2A SP100 CCNA1 SLC25A27 STX11 TRIM29 LSP1 PNKP
NTS ADGRB3 RASA2 PDS5B MTCP1 TSPAN31 MTTP AP1M2 MLLT10 STAM PHOX2B MYO7A SEPTIN7 TNFSF9 IGF2BP1 GRK1 TAOK3 MAGEC2 LSM4 DNM1 FANCL PDE9A GNAT1 NEFL DUSP4
MEN1 OR5I1 BUB1 MTRF1 CDY1 BNIP3L COL4A3 SETMAR GRIA1 KCNJ14 FGF11 CCR1 TCF19 NUMB DLG5 SORBS3 GSTT2 RBPJ CREB5 SLC24A1 RPL6 GNG7 HEBP2 NFE2L2 CDK19
PRPSAP1 EDAR TGFB3

Gene list: 16513838-TableS2
Study: PMID:16513838
Link: http://genesigdb.org/genesigdb/signaturedetail.jsp?signatureId=16513838-TableS2
